Organism: Homo sapiens
Source: MSigDB 2026.2.Hs, GO biological process

Members (17):
CCDC39, CCDC40, CFAP100, CFAP73, DNAAF1, DNAAF11, DNAAF19, DNAAF4, DNAAF5, DNAAF6, DNAH1, DNAH2, DNAH3, DNAH7, DNAI3, DNHD1, ZMYND10

Gene set: GOBP_INNER_DYNEIN_ARM_ASSEMBLY
inner dynein arm assembly
Exact source: GO:0036159
